# peroxynitrite reductase activity

Organism: Mus musculus
Source: Gene Ontology annotations
Aspect: molecular function
Evidence codes: ISO sequence orthology

Catalysis of the reaction: [protein]-dithiol + ONOO- = [protein]-disulfide + NO2- + H2O.

Genes annotated directly (1):
- Prdx5 (peroxiredoxin 5): enables, ISO

Identifier: GO:0072541
Synonyms: peroxynitritase activity
Parent terms: is a peroxidase activity
